# cerebellar Purkinje cell differentiation

Organism: Homo sapiens
Source: miEAA, miRPathDB GO Biological process mature

microRNAs (1):
- hsa-miR-18a-5p
